phosphatidylinositol 3-kinase complex
Bos taurus, Gene Ontology annotations

A protein complex capable of phosphatidylinositol 3-kinase activity and containing subunits of any phosphatidylinositol 3-kinase (PI3K) enzyme. These complexes are divided in three classes (called I, II and III) that differ for their presence across taxonomic groups and for the type of their constituents. Catalytic subunits of phosphatidylinositol 3-kinase enzymes are present in all 3 classes; regulatory subunits of phosphatidylinositol 3-kinase enzymes are present in classes I and III; adaptor proteins have been observed in class II complexes and may be present in other classes too.

Identifier: GO:0005942
Synonyms: 1-phosphatidylinositol 3-kinase complex; phosphoinositide 3-kinase complex; PI3K complex
Parent terms: is a transferase complex, transferring phosphorus-containing groups; is a membrane protein complex; part of extrinsic component of membrane
Child terms with annotated genes: phosphatidylinositol 3-kinase complex, class III (8); phosphatidylinositol 3-kinase complex, class I (8)
Aspect: cellular component
Evidence codes: IBA biological aspect of ancestor; IDA direct assay; IEA electronic annotation

Genes annotated directly (5):
- PIK3CA (phosphatidylinositol-4,5-bisphosphate 3-kinase catalytic subunit alpha): part of, IDA PMID:1322797; IEA
- PIK3CD (phosphatidylinositol-4,5-bisphosphate 3-kinase catalytic subunit delta): part of, IBA
- PIK3R3 (phosphoinositide-3-kinase regulatory subunit 3): part of, IEA
- PIK3R1 (phosphoinositide-3-kinase regulatory subunit 1): part of, IDA PMID:1322797
- PIK3CB (phosphatidylinositol-4,5-bisphosphate 3-kinase catalytic subunit beta): part of, IBA

Further genes annotated to more specific terms (11):
- ATG14 (autophagy related 14)
- BECN1 (beclin 1)
- BECN2 (beclin 2)
- NRBF2 (nuclear receptor binding factor 2)
- PIK3C3 (phosphatidylinositol 3-kinase catalytic subunit type 3)
- PIK3R2 (phosphoinositide-3-kinase regulatory subunit 2)
- PIK3R5 (phosphoinositide-3-kinase regulatory subunit 5)
- PIK3R6 (phosphoinositide-3-kinase regulatory subunit 6)
- RB1CC1 (RB1 inducible coiled-coil 1)
- ULK1 (unc-51 like autophagy activating kinase 1)
- UVRAG (UV radiation resistance associated)
